GO term: amino acid kinase activity
Species: Macaca mulatta
Database: Gene Ontology annotations
Description: Catalysis of the transfer of a phosphate group, usually from ATP, to an amino acid substrate.
Identifier: GO:0019202
Parent terms: is a kinase activity
Child terms with annotated genes: glutamate 5-kinase activity (1); hydroxylysine kinase activity (1)
Aspect: molecular function
Evidence codes: IBA biological aspect of ancestor

Genes annotated directly (1):
- HYKK (hydroxylysine kinase): enables, IBA

Further genes annotated to more specific terms (1):
ALDH18A1
